Organism: Homo sapiens
Source: Harmonizome dataset TargetScan Predicted Nonconserved microRNA Targets
Set type: microRNA
Association: target gene-microRNA associations predicted using nonconserved miRNA seed sequences
Measurement: association by computational motif search

Genes (194):
KRTAP26-1, IL15, DCPH1, SHLD2, ZNF555, UBA3, MDFIC, KCNJ10, TRIM23, CDKL2, CBY1, RBM4, ALDH3A2, SEC23B, C12orf75, C2orf15, ZNF684, SNRPE, TMEM236, ZSWIM2, DIAPH3, ABCB5, CSF1, HHEX, STN1,
NKAPD1, WRN, KSR2, SLC6A4, SERBP1, CPPED1, LSMEM1, SAP18, CMYA5, ZNF559-ZNF177, TFB1M, TARS3, ZNF177, G0S2, GDA, POP7, FANCA, SHISA4, METTL4, COX8C, PTH, CXCL6, NMUR2, KRT76, RAB30,
ZNF449, C1S, KRT23, BTAF1, PBOV1, C7, DSG1, LCORL, RET, CLUL1, PCDHB4, MASTL, ZNF853, RAD51B, KRTAP2-3, RBM25, TSEN34, CERCAM, ABCB7, CASP8, PDK1, UGT2B10, SLC39A12, ZNF250, FKBP5,
NIBAN3, RDH11, STEAP4, SLC16A10, UBC, SLAIN1, ZNF614, PIGM, GABRA1, CCDC34, CNTNAP3B, MPP7, SYT6, GABRR1, FMR1, HSD17B11, ATP6V1C1, CNTNAP3, SLC8A1, GPR65, PTGER2, PSEN1, TSHR, ATP12A, RPS6KA5,
AGL, ZNF74, APRG1, MCHR1, SRGAP2, SRPX, PDZD11, CTSK, CTAGE9, CTAGE4, R3HDM1, BMP6, MMAA, UFD1, GABPB2, LIG4, ANGEL2, HARS1, SLC25A27, CTAGE6, PRR13, VPS37A, AIG1, PDLIM2, STIM2,
TUBGCP5, HADHB, PLSCR4, WTAP, TYW1, GADD45A, TYW1B, PIGS, TWF1, LIX1, TM2D2, SLC1A3, KCTD16, NPFFR2, GALNT13, HABP4, COX10, ANXA4, ZBTB41, MFF, SLC46A1, PDE3B, ABCC5, BTBD10, NALF1,
UBR7, NRG4, CCL1, CRY1, UBQLN1, PPARGC1A, SNX31, RAG1, SYT16, SRPRB, MOG, HFM1, ERAP1, ESR1, RBBP8, SMYD2, WEE1, RPL36A, MMP19, MATN3, GLYATL1, MAGEB2, GZMK, GNPTAB, FAM53A,
CCDC137, CNP, RFXAP, MON2, TCIM, SCN9A, WDFY4, F3, C2CD5, LANCL3, CLIP1, AXIN2, CDH13, SOD2, BCO1, UQCRQ, RUFY2, SLC13A1, C5

Set: hsa-miR-301b
Link: http://www.targetscan.org/cgi-bin/targetscan/vert_70/targetscan.cgi?mirg=hsa-miR-301b
